CEBPE (CCAAT enhancer binding protein epsilon)
Homo sapiens, ChEA3 tissue library, osteoblast

Content: genes co-expressed with the factor in samples of this tissue

Co-expressed genes (300):
CSTP1, NR4A3, FAM90A15, RPL7AP25, GRIK3, STMN1P2, GSC2, CH507-236L23.5, RP13-644M16.5, RPL36AP35, RPL29P28, ZC3H12C, AC092170.1, RP11-140K17.2, RP1-93L7.4, RP11-511B7.1, RP11-622A1.1, RP11-960H2.2, SDC4P, TRBV6-5, NR4A2, RSL24D1P4, RP11-111E14.2, ATP5MGP6, EGR4,
AP000936.5, SUMO2P3, RP11-136I13.1, RP11-274E7.1, BIRC3, AF228730.8, IRF1, IFNA4, PLD5, CTC-507E12.1, RP13-766D20.1, RPS3AP41, MRPL2P1, DRGX, CHODL, RP11-355K23B.1, FAM90A17, EDN3, SPINK4, RP11-709P2.1, RPTN, CST2, RP11-416L21.2, RP11-133N21.12, FDPSP3,
SUB1P3, ADAM30, RP11-592H6.3, TMEM95, NAMPT, OR7E36P, AC004159.1, PRSS50, MUC5AC, RP11-549B18.3, RP11-473O4.1, PIK3R6, AC011999.1, ASS1P6, FGFR3P1, THBD, RP11-223J6.1, CLCA1, FOXQ1, SIGLEC17P, CYP21A2, RP11-513D4.3, RP11-413E6.2, ITPRIP, RPLP2P1,
AC006153.3, ARRDC2, GPR68, PTCHD3P3, LL0YNC03-29C1.1, CALML3, AC073465.2, WBP11P1, PGC, RP11-291C6.1, DRC5, BCL3, CTD-2515C13.1, DUTP5, RP11-81A1.3, OPN1MW2, RP11-477J21.2, EREG, TMEM174, KRT18P2, KRT8P23, IGSF11, PRSS22, HMGN2P27, HSPA1B,
SIGLECL1, RPSAP20, KRTAP9-12P, OR4D1, SQOR, AC055876.1, GAPDHP72, TNFRSF11A, RPS3AP15, ACP3, BRIX1P1, KRTAP4-2, PSKH2, RP11-21G20.4, PHLPP1, SETP8, AC016831.5, AK4P6, OR4P1P, RP11-1094M14.1, RP11-266I3.8, RP11-3J11.1, RP11-497J7.1, RP11-640A1.4, RPL39P33,
PDPN, RP11-395I6.1, RP11-410C4.1, RP11-349G13.2, AC017104.4, AC006026.1, HSPA6, NDUFAF4P2, ARC, HSPA7, TNFRSF1B, CXCL8, HSPA1A, LORICRIN, ACTN3, RPSAP66, TICAM1, AC002075.3, PPP1R15A, ACSM1, MRPL42P2, RASD1, AC009313.2, AC064853.3, SNIP1,
BMP2, SSU72P6, RP11-29B11.5, MAFF, LHFPL2, IL1RN, C3orf86P, FOXJ1, CCL20, OR5B21, RP11-160C18.4, GRIN2C, HMGB3P17, SMOX, MTND4P6, MT1JP, AKR1C1, GPR101, RP11-810O3.2, KCTD9P3, RPSAP10, RP11-244K5.7, IRX4, ELOCP2, CTC-260E6.2,
RPL35AP31, CTSL, NEUROG1, UBC, AIM2, RPS15AP12, PINLYP, ADCYAP1, RP11-815I22.1, HSPA12B, TTC24, RP11-443F16.1, TIMP1, BPIFB4, RPL34P26, MRPS18AP1, LIPN, SPRY2, PTGS2, RP11-526K21.2, CH507-9B2.2, SDCBPP1, ATP1B2, SLC26A9, TUBAP1,
RP13-347D8.7, YRDCP2, ASS1P7, RP11-655M14.14, RP11-385M4.2, RP1-3E10.2, TSC22D1, C18orf63, ADAM18, KREMEN1, DUOX2, CALM1P2, RP11-325L12.5, CDH16, LIF, EIF4EP2, SLC16A6, CTB-161J7.1, GPR84, BMERB1, CACNA2D3, GAPDHP23, CFHR2, COPS8, RGS16,
SERPINB3, RPL21P44, CTB-51E13.1, KRTAP13-2, RPL7L1P12, RP5-1065J22.4, RP11-613F22.6, IGSF22, AC074338.4, TPTE2, SLC9A5, RPL7P53, RYR2, ITGB7, DIPK1C, PHLDA1, MAFK, NFKBIA, MUPP, AC114814.2, LLNLF-173C4.2, DPRXP5, FHOD1, CYP4F12, RTN4RL1,
RP11-357J22.1, RPS26P31, NLRP6, RP11-419M24.5, SYT1, PITPNC1, TNFSF8, RP11-788A1.1, CFAP61, ASB6, APOH, SBF1P1, MTND4P7, SLC35E4, SEMA4C, VWCE, MAP3K8, RFPL4AP1, COL6A4P1, ATF1P1, DUTP1, NINJ1, PGAM1P11, XCR1, DEDD2,
NR0B1, RP11-1113L8.2, ICOSLG, NFKBID, CACNA1G, RP11-104H15.12, CPSF4L, CH507-152C13.3, POLD2P1, TGIF1, THAP12P1, ADAM15, PIM3, DEFB124, FBXW10, NOD2, LRRC36, CYMP, AP000593.5, AC006427.2, PEBP1P1, CHGA, B3GNTL1P1, MRPS10P2, NFKB2
